microRNA set: cellular response to transforming growth factor beta stimulus
Species: Homo sapiens
Database: miEAA, miRPathDB GO Biological process mature

microRNAs (52):
- hsa-let-7c-5p
- hsa-miR-101-3p
- hsa-miR-125a-5p
- hsa-miR-126-3p
- hsa-miR-128-1-5p
- hsa-miR-128-2-5p
- hsa-miR-128-3p
- hsa-miR-130a-3p
- hsa-miR-130b-3p
- hsa-miR-133b
- hsa-miR-138-5p
- hsa-miR-140-5p
- hsa-miR-144-3p
- hsa-miR-145-5p
- hsa-miR-146a-5p
- hsa-miR-155-5p
- hsa-miR-15a-5p
- hsa-miR-16-5p
- hsa-miR-181a-5p
- hsa-miR-182-5p
- hsa-miR-18a-5p
- hsa-miR-199a-5p
- hsa-miR-200b-3p
- hsa-miR-200c-3p
- hsa-miR-202-3p
- hsa-miR-203a-3p
- hsa-miR-205-5p
- hsa-miR-21-5p
- hsa-miR-221-3p
- hsa-miR-23a-3p
- hsa-miR-26a-5p
- hsa-miR-27a-3p
- hsa-miR-27b-3p
- hsa-miR-29a-3p
- hsa-miR-29b-1-5p
- hsa-miR-29b-3p
- hsa-miR-29c-3p
- hsa-miR-33b-5p
- hsa-miR-34a-5p
- hsa-miR-34b-5p
- hsa-miR-429
- hsa-miR-449a
- hsa-miR-4799-5p
- hsa-miR-491-5p
- hsa-miR-5003-5p
- hsa-miR-543
- hsa-miR-574-3p
- hsa-miR-624-3p
- hsa-miR-629-5p
- hsa-miR-6814-3p
- hsa-miR-6872-5p
- hsa-miR-9-5p
